Organism: Homo sapiens
Source: miEAA, miRPathDB GO Biological process mature

microRNAs (6):
hsa-miR-22-3p hsa-miR-205-5p hsa-miR-3195 hsa-miR-200a-3p hsa-miR-34a-5p hsa-miR-206

microRNA set: branching involved in mammary gland duct morphogenesis
